# stabilizing

Organism: Homo sapiens
Source: Harmonizome dataset GeneRIF Biological Term Annotations
Set type: biological term
Association: gene-biological term associations from literature-supported statements describing functions of genes
Measurement: association by literature curation

Genes (309):
ABL1, ACTBL2, ACVRL1, ADORA2A, ADRB1, ADRB2, AHNAK, AHSP, AKAP1, AKT1, AKT2, ALB, ALCAM, ALOX5, APEX1, APOBEC3G, APOC1, APOE, APP, AR, ARF6, ARL13B, ATM, ATR, AURKA,
AXIN1, B2M, BAX, BCL3, BICD1, BIRC5, BMI1, BMPR2, BRAF, BRF1, CACNA1E, CALM1, CAV1, CBFB, CCN4, CCND1, CCNE1, CD151, CD44, CDC14B, CDC34, CDCA8, CDH1, CDH2, CDKN1A,
CDKN1B, CENPA, CFTR, CHUK, CKAP5, CNTROB, COG4, COL16A1, COPS5, CRYAB, CRYBA1, CRYBB1, CRYBB2, CRYGD, CSF2, CSF3, CSK, CTNNB1, CTNNBIP1, CXCL12, CXCL13, CXCR5, CYP2B6, DAB2, DCLRE1C,
DCX, DEFA1, DEFA5, DSG2, DSG3, DVL2, E2F3, EGF, EGFR, EGLN1, ELAVL1, ELK1, ELN, EP300, ERBB2, ERGIC1, ERGIC2, ESR1, F10, F11, F3, FGF1, FLT3, FOS, FYB1,
GABBR1, GDF1, GJA1, GJB2, GKN1, GLRX, GNL3L, GNRHR, GPHN, GPR39, GSK3B, GTF2B, GTF2F1, GTF2F2, HBA1, HDAC3, HIF1A, HLA-DRB1, HMOX1, HSP90AA1, IAPP, IDO1, IGF1R, IGF2BP1, IL10RA,
IL6, ILK, INCENP, INO80, IRAK3, IRS1, IRS2, ISG15, ITGA2B, ITGA3, ITGA9, ITGAL, ITGAM, ITGB1, ITGB3, JUN, KAT2B, KCNH2, KCNH5, KEAP1, KHSRP, LCN2, LGALS1, LGALS3, LGMN,
LIMK1, LZTFL1, MAD1L1, MAOA, MAP2K1, MAP2K4, MAPK1, MAPK14, MAPK8, MAPT, MC4R, MDM2, MIF, MIR210, MISP, MMP7, MMP9, MTDH, MUC17, MUC4, MVP, MXD1, MYC, NAAA, NCK1,
NCOR1, NCOR2, NDUFA9, NEB, NEK2, NEWENTRY, NF2, NFE2L2, NFKB1, NFKBIA, NOD2, NODAL, NOS1, NOS2, NPR1, NPR2, NQO1, NRL, NSF, NSUN2, NUCLEOLIN, NUDCD2, OPRD1, PAFAH1B1, PAH,
PARK7, PDX1, PDZD8, PDZK1, PIM1, PINK1, PKP1, PLAUR, PLK1, POLD4, POLG, PON1, PPIA, PPM1D, PRDX1, PRKAA1, PRKAA2, PRKCZ, PRKDC, PRL, PRLR, PROS1, PSENEN, PTGS2, QPCT,
RAB8A, RACK1, RAD51, RAD51B, RAD51C, RAD54B, RAF1, RANBP9, RARA, RBL2, RBM3, RCAN1, RETN, RHOA, RHOB, RICTOR, RIGI, RNF31, RPRD1B, RUNX2, RXFP1, RYBP, SAT1, SAT2, SAV1,
SDC1, SKI, SKP1, SLC2A1, SLC3A2, SMAD7, SMARCA4, SMN1, SNCA, SND1, SNIP1, SOST, SPTA1, SPTB, SQSTM1, SRC, SSPN, STAT3, STAT5A, STC1, STK11, TACC2, TAP2, TBC1D10A, TBP,
TELO2, TERF2, TFPI, TGFB1, TGFBR2, TMEM14A, TNF, TNFAIP6, TNIP1, TP53, TPM3, TPMT, TPPP, TRAF3, TRIM39, TTC9, TTI1, TTK, TTR, UFC1, UNG, USP12, USP4, USP9X, VASP,
VCL, VHL, VWF, WNT1, WNT3A, WNT5A, WWOX, YAP1, YWHAQ
